Organism: Homo sapiens
Source: miEAA, miRTarBase mature

microRNAs (9):
- hsa-let-7e-5p
- hsa-miR-145-5p
- hsa-miR-193b-3p
- hsa-miR-219a-1-3p
- hsa-miR-545-3p
- hsa-miR-6716-5p
- hsa-miR-7977
- hsa-miR-877-5p
- hsa-miR-92a-3p

microRNA set: MTMR14
